Organism: Homo sapiens
Source: Harmonizome dataset DisGeNET Gene-Phenotype Associations
Set type: phenotype
Association: gene-phenotype associations curated from genetic association studies
Measurement: genetic association by data aggregation from genome-wide association and other genetic association studies

Genes (101):
- SNCAIP (synuclein alpha interacting protein)
- TSC1 (TSC complex subunit 1)
- PTDSS1 (phosphatidylserine synthase 1)
- GNAQ (G protein subunit alpha q)
- LETM1 (leucine zipper and EF-hand containing transmembrane protein 1)
- KRAS (KRas proto-oncogene, GTPase)
- FOXG1 (forkhead box G1)
- FGFR3 (fibroblast growth factor receptor 3)
- BCL10 (BCL10 immune signaling adaptor)
- HLA-DRB1 (major histocompatibility complex, class II, DR beta 1)
- COQ2 (coenzyme Q2, polyprenyltransferase)
- PSEN1 (presenilin 1)
- HNF1B (HNF1 homeobox B)
- CREBBP (CREB binding lysine acetyltransferase)
- KIT (KIT proto-oncogene, receptor tyrosine kinase)
- SEMA3E (semaphorin 3E)
- AKT1 (AKT serine/threonine kinase 1)
- ACAT2 (acetyl-CoA acetyltransferase 2)
- MEF2C (myocyte enhancer factor 2C)
- SKI (SKI proto-oncogene)
- CTBP1 (C-terminal binding protein 1)
- OGG1 (8-oxoguanine DNA glycosylase)
- PCSK1 (proprotein convertase subtilisin/kexin type 1)
- IGF2 (insulin like growth factor 2)
- GJA5 (gap junction protein alpha 5)
- KANSL1 (KAT8 regulatory NSL complex subunit 1)
- STX16 (syntaxin 16)
- NRAS (NRAS proto-oncogene, GTPase)
- SDHC (succinate dehydrogenase complex subunit C)
- NLGN4X (neuroligin 4 X-linked)
- TSHR (thyroid stimulating hormone receptor)
- FLNB (filamin B)
- HERC2 (HECT and RLD domain containing E3 ubiquitin protein ligase 2)
- RPS6KA3 (ribosomal protein S6 kinase A3)
- RPS14 (ribosomal protein S14)
- DRD5 (dopamine receptor D5)
- PDGFRA (platelet derived growth factor receptor alpha)
- CHD7 (chromodomain helicase DNA binding protein 7)
- NPAP1 (nuclear pore associated protein 1)
- ALDH18A1 (aldehyde dehydrogenase 18 family member A1)
- VHL (von Hippel-Lindau tumor suppressor)
- GNAS (GNAS complex locus)
- GATA1 (GATA binding protein 1)
- NFIX (nuclear factor I X)
- MAPT (microtubule associated protein tau)
- NSD1 (nuclear receptor binding SET domain protein 1)
- MECP2 (methyl-CpG binding protein 2)
- CACNA1S (calcium voltage-gated channel subunit alpha1 S)
- NSD2 (nuclear receptor binding SET domain protein 2)
- ADA2 (adenosine deaminase 2)
- RNF139 (ring finger protein 139)
- TBP (TATA-box binding protein)
- HNF1A (HNF1 homeobox A)
- GLI2 (GLI family zinc finger 2)
- RB1 (RB transcriptional corepressor 1)
- SDHB (succinate dehydrogenase complex iron sulfur subunit B)
- IRF6 (interferon regulatory factor 6)
- ALX3 (ALX homeobox 3)
- ZBTB20 (zinc finger and BTB domain containing 20)
- ATXN2 (ataxin 2)
- SHANK3 (SH3 and multiple ankyrin repeat domains 3)
- LMNB2 (lamin B2)
- STK11 (serine/threonine kinase 11)
- FGFRL1 (fibroblast growth factor receptor like 1)
- MAGEL2 (MAGE family member L2)
- PIK3CA (phosphatidylinositol-4,5-bisphosphate 3-kinase catalytic subunit alpha)
- JAK2 (Janus kinase 2)
- GJA8 (gap junction protein alpha 8)
- SLC49A4 (solute carrier family 49 member 4)
- GBA1 (glucosylceramidase beta 1)
- KCNJ18 (potassium inwardly rectifying channel subfamily J member 18)
- FLCN (folliculin)
- SPECC1L (sperm antigen with calponin homology and coiled-coil domains 1 like)
- NDN (necdin, MAGE family member)
- EP300 (EP300 lysine acetyltransferase)
- NR4A2 (nuclear receptor subfamily 4 group A member 2)
- SNRPN (small nuclear ribonucleoprotein polypeptide N)
- TINF2 (TERF1 interacting nuclear factor 2)
- KIF1B (kinesin family member 1B)
- SUMO1 (small ubiquitin like modifier 1)
- NIPBL (NIPBL cohesin loading factor)
- CPLX1 (complexin 1)
- NFIA (nuclear factor I A)
- UBE3A (ubiquitin protein ligase E3A)
- TUBB4A (tubulin beta 4A class IVa)
- RAI1 (retinoic acid induced 1)
- CDON (cell adhesion associated, oncogene regulated)
- MTOR (mechanistic target of rapamycin kinase)
- SIN3A (SIN3 transcription regulator family member A)
- TOE1 (target of EGR1, exonuclease)
- EHMT1 (euchromatic histone lysine methyltransferase 1)
- SIX3 (SIX homeobox 3)
- NLGN3 (neuroligin 3)
- PAFAH1B1 (platelet activating factor acetylhydrolase 1b regulatory subunit 1)
- MYC (MYC proto-oncogene, bHLH transcription factor)
- MKRN3 (makorin ring finger protein 3)
- TSC2 (TSC complex subunit 2)
- FGFR1 (fibroblast growth factor receptor 1)
- HRAS (HRas proto-oncogene, GTPase)
- ADH1C (alcohol dehydrogenase 1C (class I), gamma polypeptide)
- GLUD2 (glutamate dehydrogenase 2)

Gene list: Isolated Cases
Link: https://www.disgenet.org/browser/0/1/0/C1853237
